# Squamous cell carcinoma of pharynx

Organism: Homo sapiens
Source: DisGeNET, all sources
Class: Neoplastic Process

Score below 0.1, mostly text-mined (14):
- TP53 (tumor protein p53)
- ADH1B (alcohol dehydrogenase 1B (class I), beta polypeptide)
- ALDH2 (aldehyde dehydrogenase 2 family member)
- BCL2 (BCL2 apoptosis regulator)
- CDKN2A (cyclin dependent kinase inhibitor 2A)
- EGFR (epidermal growth factor receptor)
- GSTM3 (glutathione S-transferase mu 3)
- IL4 (interleukin 4)
- IL6 (interleukin 6)
- PKD2 (polycystin 2, transient receptor potential cation channel)
- TNF (tumor necrosis factor)
- USP22 (ubiquitin specific peptidase 22)
- AATF (apoptosis antagonizing transcription factor)
- H3P10 (H3 histone pseudogene 10)

UMLS: C1319317
